Organism: Danio rerio
Source: FishEnrichr library GO Biological Process GeneRIF Predicted zscore
Set type: genes predicted for the term from their co-expression with genes already linked to it

Genes (86):
adar, ahctf1, ahr2, anln, aspm, brca2, cad, cap1, cdh1, cdt1, cebp1, cebpa, chd8, cnp, cnr2, ctnna1, ctsba, cxadr, dtl, dusp6, e2f1, edem1, eepd1, fgfr1a, fn1a,
grna, gspt1l, heatr1, hspg2, ifi30a, ippk, irag2, itpr3, jmjd6, llgl1, llgl2, lyn, m6pr, micall2a, micall2b, mid1ip1l, mmp25b, mpx, myb, myh9a, ncapd2, npc1, nucleolin, pak4, piezo1,
pkz, plxnb2a.1, pomca, porcnl, prl, prpf8, ptbp1a, rab8a, rac2, racgap1, rgs2, rnf213a, sass6, scinlb, slc16a3b, slc7a3a, smtlb, sox19b, spi1b, stat3, stat5a, stat6, swap70b, tcf3a, tlr5a,
tnfrsf1a, tnpo2a, top2a, tpcn2, trpv1, uhrf1, vangl2, vclb, vps39, xbp1, znf574

Gene set: thymus development (GO:0048538)
